Organism: Mus musculus (genes given as human orthologs)
Source: Harmonizome dataset MPO Gene-Phenotype Associations
Set type: phenotype
Association: gene-phenotype associations from phenotyping studies of knockout mice
Measurement: association by various assays depending on phenotype

Genes (29):
- ADGRL3 (adhesion G protein-coupled receptor L3)
- CACNA2D2 (calcium voltage-gated channel auxiliary subunit alpha2delta 2)
- CARS2 (cysteinyl-tRNA synthetase 2, mitochondrial)
- CCDC7 (coiled-coil domain containing 7)
- CERS6 (ceramide synthase 6)
- CPLX2 (complexin 2)
- DCR (Down syndrome chromosome region)
- DDC (dopa decarboxylase)
- DISC1 (DISC1 scaffold protein)
- DRD4 (dopamine receptor D4)
- DRD5 (dopamine receptor D5)
- EIF4H (eukaryotic translation initiation factor 4H)
- FABP7 (fatty acid binding protein 7)
- GRIA1 (glutamate ionotropic receptor AMPA type subunit 1)
- GRIA4 (glutamate ionotropic receptor AMPA type subunit 4)
- HFE (homeostatic iron regulator)
- HTR6 (5-hydroxytryptamine receptor 6)
- KCNJ6 (potassium inwardly rectifying channel subfamily J member 6)
- LMO4 (LIM domain only 4)
- OCA2 (OCA2 melanosomal transmembrane protein)
- OPRM1 (opioid receptor mu 1)
- POMC (proopiomelanocortin)
- PPP1R1B (protein phosphatase 1 regulatory inhibitor subunit 1B)
- SHANK3 (SH3 and multiple ankyrin repeat domains 3)
- SLC6A1 (solute carrier family 6 member 1)
- SRGAP3 (SLIT-ROBO Rho GTPase activating protein 3)
- SRR (serine racemase)
- TAAR1 (trace amine associated receptor 1)
- TPH2 (tryptophan hydroxylase 2)

Gene set: induced hyperactivity
increased physical activity following stimulation such as handling, touching or noise (Mammalian Phenotype Ontology, MP_0008911)
Link: http://www.informatics.jax.org/searches/Phat.cgi?id=MP:0008911
